Organism: Homo sapiens
Source: DGIdb

Targets (5):
- EHMT2 (euchromatic histone lysine methyltransferase 2): DTC
- DRD1 (dopamine receptor D1): DTC
- HTR2A (5-hydroxytryptamine receptor 2A): inhibitor; ChEMBL, GuideToPharmacology
- HRH1 (histamine receptor H1): inhibitor; GuideToPharmacology
- DRD2 (dopamine receptor D2): inhibitor; ChEMBL, TEND, TTD, TdgClinicalTrial

Compound: MOLINDONE
